Organism: Drosophila melanogaster
Source: Alliance of Genome Resources disease annotations
Evidence codes: IEA electronic annotation

Associated genes (1):
- Lipt2 (Lipoyl(octanoyl) transferase 2): implicated via orthology, IEA based on LIPT2 (Hsa)

Disease: neonatal severe encephalopathy with lactic acidosis and brain abnormalities
A mitochondrial metabolism disease characterized by onset at birth of progressive encephalopathy with little or no psychomotor development and brain abnormalities, including cerebral atrophy, cysts, and white matter abnormalities, associated with increased serum lactate that has material basis in compound heterozygous mutation in the LIPT2 gene on chromosome 11q13.
Identifier: DOID:0070752
Synonyms: lipoyl transferase 2 deficiency; lipoyltransferase 2 deficiency; LIPT2D; LIPT2-related condition; NELABA
Parent terms: is a autosomal recessive disease; is a mitochondrial metabolism disease; is a brain disease
